ZNF440 (zinc finger protein 440)
Homo sapiens, ChEA3 tissue library, all tissues

Content: genes co-expressed with the factor in samples of this tissue

Co-expressed genes (300):
ZNF530 RANP4 ZNF606 DPYD ZNF804A RP11-153M3.1 DNAAF1 DPY19L3 DNAH3 ZNF879 DRC3 CDHR3 CFAP70 KLF3 SAXO2 DNAH9 DNAH2 ZNF772 TOGARAM2 TSPAN19 ZNF665 SNTN CLXN NWD1 CFAP43
PLEKHS1 LDLRAD1 ZNF486 ZNF473 CFAP157 RP11-467J12.4 CIBAR2 CFAP100 C11orf16 CCDC17 FAM216B DNAH12 LRRC46 TMEM231 DNAH5 CFAP65 LRRC71 RSPH1 CCDC190 PLEKHG7 MS4A8 DNAI2 DTHD1 TTLL9 C1orf87
C2orf81 AGBL2 QRFP GAS2L2 ODAD1 CYP2F1 CIMIP1 VWA3B SNRPGP9 RPL18P10 UBXN10 TEKT1 NEK10 APOBEC4 WFDC6 DNAH7 CR392000.1 ZBBX CFAP91 DCDC2B SPATA18 EEF1A1P32 ECT2L TPPP3 KIAA2012
DNAH10 CFAP221 DNAI1 SPEF2 EFCAB12 WDR38 ABCA13 RSPH4A CFAP263 CFAP44 CCDC146 CYP4B1 CFAP52 SCGB1A1 HYDIN CFAP45 CNGA4 CATSPERD MN1 DOCK1 CCDC40 SPAG17 RP11-173A8.2 CAPS FHAD1
CDHR4 PRR29 SPAG6 KIF19 CCDC33 FOXJ1 TSPAN1 LRRC23 CD164L2 FRMPD2 LRRC74B CCDC78 TIPE1 ZNF84 ZNF214 AK7 HOATZ ZMYND10 EFHC1 ALDH3B1 CFAP74 CROCC2 TUBA4B CFAP57 SLC44A4
EFHB ROBO2 DRC1 SPEF1 DNAH6 CCDC60 CATSPER2 LYPD1 ERICH3 LRRC43 CHST9 FAM227A CFAP90 DNAH11 LRRC10B TMEM190 ADGB RSPH10B CAPSL CYP2B7P SCGB3A1 FANK1 SEC14L3 KCNRG RPL31P58
DRC7 CXCL17 CHST6 ODF2L CFAP46 LOC102723475 ZFP62 STMND1 ROPN1L DRC12 SPAG8 FAM81B WFDC2 SNRK DUOX1 CATIP GSTA2 DNAJB13 MORN3 C11orf97 CFAP141 C2orf92 ATP2C2 RABL2A TTC21A
TCTN1 MUC15 CIMAP3 VWA3A CFAP299 CLIC6 ZSCAN2 STOML3 IL5RA ODAD2 RAB28P5 CC2D2A CFAP73 TEKT4 RFX2 ZNF382 RSPH10B2 BPIFB1 CFAP126 IFT172 DRC8 TCF23 CFAP206 LRTOMT UBXN2A
PPIL6 NEK5 CRACDL DNAJA4 CCDC30 NPHP1 C7orf57 NUP54 IFT38 DZIP1L TSPAN5 ZNF273 ACOT11 DNALI1 MARCHF10 TMEM212 CEP126 MORN5 DPY19L2P2 ZNF431 DRC9 ZNF506 TRIM73 CCDC57 STK33
ABHD1 ZNF793 AGR3 MUC20 CABCOCO1 MPV17L MYCBPAP DNAL1 CFAP69 RPAP2 DCDC1 ARMC3 CNTNAP3B SLC35A3 AC016712.1 RP11-153M7.3 CFAP53 MDH1B TEKT2 AC213203.1 TSLIG3C MAP3K19 GEMIN6 MAPK15 GOLGA2P5
CETN2 ANKRD66 CIMIP2B FTO WDR93 YAF2 PACRG CCDC170 CACNG6 WDPCP FYB2 FCHO2 CAPN9 CCDC125 ODAD3 INTU CTC-539A10.7 MORN1 RP5-1000K24.2 NPM1P38 EPPIN MUC16 VCF2 HTN1 AC156455.2
C12orf60 CCDC187 NHLRC4 CDS1 ECRG4 MSMB ERN2 IFT22 MTND4P30 SAXO4 TTLL10 SLC22A4 PDE6A TMEM232 TAF2 ODAD4 WTIP CA5A HCAR1 USHBP1 POU5F2 DYDC2 TMC4 C4orf36 CCDC24
